Lung Male 70-79
Homo sapiens, Enrichr library GTEx Tissues V8 2023

Set type: genes expressed above or below average in a tissue or tissue sample
Resource: https://gtexportal.org/home/

Up-regulated or higher (100):
- A2M (alpha-2-macroglobulin)
- ACKR1 (atypical chemokine receptor 1 (Duffy blood group))
- ACP5 (acid phosphatase 5, tartrate resistant)
- ACVRL1 (activin A receptor like type 1)
- ADAMTS8 (ADAM metallopeptidase with thrombospondin type 1 motif 8)
- ADGRF5 (adhesion G protein-coupled receptor F5)
- ADGRL2 (adhesion G protein-coupled receptor L2)
- AGER (advanced glycosylation end-product specific receptor)
- ARSI (arylsulfatase family member I)
- BCL6B (BCL6B transcription repressor)
- BMP5 (bone morphogenetic protein 5)
- BMPR2 (bone morphogenetic protein receptor type 2)
- C20orf202 (chromosome 20 open reading frame 202)
- CALCRL (calcitonin receptor like receptor)
- CASS4 (Cas scaffold protein family member 4)
- CCDC102B (coiled-coil domain containing 102B)
- CCL18 (C-C motif chemokine ligand 18)
- CCL23 (C-C motif chemokine ligand 23)
- CD4 (CD4 molecule)
- CDH5 (cadherin 5)
- CLEC1A (C-type lectin domain family 1 member A)
- COL6A6 (collagen type VI alpha 6 chain)
- COX4I2 (cytochrome c oxidase subunit 4I2)
- DOCK6 (dedicator of cytokinesis 6)
- EGFL6 (EGF like domain multiple 6)
- EMP2 (epithelial membrane protein 2)
- EPAS1 (endothelial PAS domain protein 1)
- FCN3 (ficolin 3)
- FGFR4 (fibroblast growth factor receptor 4)
- FOLR1 (folate receptor alpha)
- GALNT18 (polypeptide N-acetylgalactosaminyltransferase 18)
- GBP4 (guanylate binding protein 4)
- GIMAP8 (GTPase, IMAP family member 8)
- GPC3 (glypican 3)
- GPER1 (G protein-coupled estrogen receptor 1)
- GPRC5A (G protein-coupled receptor class C group 5 member A)
- GPRIN3 (GPRIN family member 3)
- HGF (hepatocyte growth factor)
- HLA-DRB5 (major histocompatibility complex, class II, DR beta 5)
- HTR3C (5-hydroxytryptamine receptor 3C)
- ICAM1 (intercellular adhesion molecule 1)
- IDO1 (indoleamine 2,3-dioxygenase 1)
- IER5 (immediate early response 5)
- IL15RA (interleukin 15 receptor subunit alpha)
- IL18BP (interleukin 18 binding protein)
- IL33R (interleukin 33 receptor)
- IL7R (interleukin 7 receptor)
- INMT (indolethylamine N-methyltransferase)
- IRAK2 (interleukin 1 receptor associated kinase 2)
- ITGA2 (integrin subunit alpha 2)
- KANK3 (KN motif and ankyrin repeat domains 3)
- LRRC32 (leucine rich repeat containing 32)
- LRRN4 (leucine rich repeat neuronal 4)
- LTK (leukocyte receptor tyrosine kinase)
- MARCO (macrophage receptor with collagenous structure)
- MSR1 (macrophage scavenger receptor 1)
- NDNF (neuron derived neurotrophic factor)
- NKD2 (NKD inhibitor of Wnt signaling pathway 2)
- OLR1 (oxidized low density lipoprotein receptor 1)
- PALD1 (phosphatase domain containing paladin 1)
- PARP14 (poly(ADP-ribose) polymerase family member 14)
- PCDH12 (protocadherin 12)
- PCDH17 (protocadherin 17)
- PECAM1 (platelet and endothelial cell adhesion molecule 1)
- PHEX (phosphate regulating endopeptidase X-linked)
- PIEZO2 (piezo type mechanosensitive ion channel component 2)
- PLA1A (phospholipase A1 member A)
- PTGIR (prostaglandin I2 receptor)
- PTPRB (protein tyrosine phosphatase receptor type B)
- RAMP3 (receptor activity modifying protein 3)
- RBMS2 (RNA binding motif single stranded interacting protein 2)
- RGCC (regulator of cell cycle)
- RSPO4 (R-spondin 4)
- SAT1 (spermidine/spermine N1-acetyltransferase 1)
- SFTA2 (surfactant associated 2)
- SHROOM4 (shroom family member 4)
- SLC6A4 (solute carrier family 6 member 4)
- SLCO2A1 (solute carrier organic anion transporter family member 2A1)
- SLCO4A1 (solute carrier organic anion transporter family member 4A1)
- SMAD6 (SMAD family member 6)
- SOSTDC1 (sclerostin domain containing 1)
- SPON1 (spondin 1)
- STARD8 (StAR related lipid transfer domain containing 8)
- TBX2 (T-box transcription factor 2)
- TBX4 (T-box transcription factor 4)
- TCF21 (transcription factor 21)
- TEK (TEK receptor tyrosine kinase)
- TFEC (transcription factor EC)
- TFPI (tissue factor pathway inhibitor)
- TIMP1 (TIMP metallopeptidase inhibitor 1)
- TMEM100 (transmembrane protein 100)
- TMEM255B (transmembrane protein 255B)
- TMEM74B (transmembrane protein 74B)
- TNFAIP2 (TNF alpha induced protein 2)
- TNFRSF6B (TNF receptor superfamily member 6b)
- TNFSF10 (TNF superfamily member 10)
- VHLL (VHL like)
- VIPR1 (vasoactive intestinal peptide receptor 1)
- WNT2 (Wnt family member 2)
- WNT3A (Wnt family member 3A)
